Organism: Candida albicans SC5314
Source: Gene Ontology annotations
Aspect: biological process
Evidence codes: IBA biological aspect of ancestor

Genes annotated directly: involved in, IBA (5):
RPC19 CAALFM_CR01950WA RPA135 CAALFM_C112820CA CAALFM_C201070WA

GO term: transcription elongation by RNA polymerase I
The extension of an RNA molecule after transcription initiation and promoter clearance at an RNA polymerase I specific promoter by the addition of ribonucleotides catalyzed by RNA polymerase I.
Identifier: GO:0006362
Synonyms: RNA elongation from Pol I promoter; transcription elongation from RNA polymerase I promoter
Parent terms: is a DNA-templated transcription elongation; part of transcription by RNA polymerase I
